# miR-219

Organism: Homo sapiens
Source: miRecords validated targets

Validated targets (1):
- PHLPP1 (PH domain and leucine rich repeat protein phosphatase 1): PMID 17553428
